GO term: tRNA (guanine(18)-2'-O-ribose)-methyltransferase activity
Species: Mus musculus
Database: Gene Ontology annotations
Description: Catalysis of the reaction: S-adenosyl-L-methionine + guanosine 18 in tRNA= S-adenosyl-L-homocysteine + 2'-O-methylguanosine 18 in tRNA + H+.
Identifier: GO:0141100
Synonyms: tRNA (guanine(18)-2'-O-)-methyltransferase activity; tRNA (guanosine(18)-2'-O)-methyltransferase activity
Parent terms: is a tRNA (guanine) methyltransferase activity
Aspect: molecular function
Evidence codes: IEA electronic annotation; ISO sequence orthology; ISS sequence or structural similarity

Genes annotated directly (1):
- Tarbp1 (TAR RNA binding protein 1): enables, IEA; ISS; ISO
